Relations of Homo sapiens AHSP in curated interaction databases, through Pathway Commons

AHSP interacts with CDK12 (BioGRID) [PMID 33961781]; CLVS1 (IntAct/BioGRID) [PMID 32296183]; FKBP1A (IntAct/BioGRID) [PMID 25416956]; HBA1 (BIND/IntAct/DIP/HPRD) [PMID 12192002, 15550245, 25156257]; HBA2 (BIND/IntAct/DIP/HPRD) [PMID 12192002, 15550245, 25156257]; MYZAP (IntAct/BioGRID/HPRD) [PMID 16169070]; PKP3 (BioGRID) [PMID 33961781]; POLR2M (IntAct/BioGRID/HPRD) [PMID 16169070]; PSMB1 (IntAct/BioGRID) [PMID 32296183]; RAD21 (BioGRID) [PMID 22145905]; RP2 (BioGRID) [PMID 33961781]; TMEM165 (IntAct/BioGRID) [PMID 21988832]; TTLL4 (BioGRID) [PMID 33961781]; UBE3A (IntAct/BioGRID) [PMID 25416956]; VPS9D1 (IntAct/BioGRID) [PMID 32296183]; ZC3H12A (IntAct/BioGRID/HPRD) [PMID 16189514, 25416956]; ZNF20 (IntAct/BioGRID) [PMID 32296183].